Organism: Homo sapiens
Source: MSigDB 2026.2.Hs, GO biological process

Members (74):
- AGT (angiotensinogen)
- AGTR2 (angiotensin II receptor type 2)
- ARG2 (arginase 2)
- BASP1 (brain abundant membrane attached signal protein 1)
- BMP2 (bone morphogenetic protein 2)
- BMP4 (bone morphogenetic protein 4)
- BMP7 (bone morphogenetic protein 7)
- BMPER (BMP binding endothelial regulator)
- CALB1 (calbindin 1)
- CAT (catalase)
- CER1 (cerberus 1, DAN family BMP antagonist)
- CITED1 (Cbp/p300 interacting transactivator with ED-rich tail 1)
- CRLF1 (cytokine receptor like factor 1)
- EPCAM (epithelial cell adhesion molecule)
- FGF1 (fibroblast growth factor 1)
- FGF10 (fibroblast growth factor 10)
- FGF2 (fibroblast growth factor 2)
- FGF8 (fibroblast growth factor 8)
- FGFR2 (fibroblast growth factor receptor 2)
- FOXC1 (forkhead box C1)
- FOXD1 (forkhead box D1)
- FOXJ1 (forkhead box J1)
- GATA3 (GATA binding protein 3)
- GDNF (glial cell derived neurotrophic factor)
- GPC3 (glypican 3)
- GREM1 (gremlin 1, DAN family BMP antagonist)
- HES1 (hes family bHLH transcription factor 1)
- HOXA11 (homeobox A11)
- HOXB7 (homeobox B7)
- HOXD11 (homeobox D11)
- HS3ST3A1 (heparan sulfate-glucosamine 3-sulfotransferase 3A1)
- HS3ST3B1 (heparan sulfate-glucosamine 3-sulfotransferase 3B1)
- KIF26B (kinesin family member 26B)
- LGR4 (leucine rich repeat containing G protein-coupled receptor 4)
- LHX1 (LIM homeobox 1)
- MAGED1 (MAGE family member D1)
- MYC (MYC proto-oncogene, bHLH transcription factor)
- NOG (noggin)
- NPNT (nephronectin)
- OSR1 (odd-skipped related transcription factor 1)
- OSR2 (odd-skipped related transciption factor 2)
- PAX2 (paired box 2)
- PAX8 (paired box 8)
- PKD1 (polycystin 1, transient receptor potential channel interacting)
- PKD2 (polycystin 2, transient receptor potential cation channel)
- REN (renin)
- ROBO2 (roundabout guidance receptor 2)
- SALL1 (spalt like transcription factor 1)
- SDC4 (syndecan 4)
- SFRP1 (secreted frizzled related protein 1)
- SHH (sonic hedgehog signaling molecule)
- SIM1 (SIM bHLH transcription factor 1)
- SIX1 (SIX homeobox 1)
- SIX2 (SIX homeobox 2)
- SIX4 (SIX homeobox 4)
- SLIT2 (slit guidance ligand 2)
- SMAD1 (SMAD family member 1)
- SMAD2 (SMAD family member 2)
- SMAD3 (SMAD family member 3)
- SMAD5 (SMAD family member 5)
- SMAD6 (SMAD family member 6)
- SMAD7 (SMAD family member 7)
- SMO (smoothened, frizzled class receptor)
- SOX8 (SRY-box transcription factor 8)
- SOX9 (SRY-box transcription factor 9)
- TACSTD2 (tumor associated calcium signal transducer 2)
- TCF21 (transcription factor 21)
- TGFB1 (transforming growth factor beta 1)
- TMEM59L (transmembrane protein 59 like)
- VEGFA (vascular endothelial growth factor A)
- WNT11 (Wnt family member 11)
- WNT4 (Wnt family member 4)
- WT1 (WT1 transcription factor)
- ZBTB16 (zinc finger and BTB domain containing 16)

Gene set: GOBP_MESONEPHROS_DEVELOPMENT
mesonephros development
Exact source: GO:0001823
